# glutamate-cysteine ligase catalytic subunit binding

Organism: Homo sapiens
Source: Gene Ontology annotations
Aspect: molecular function
Evidence codes: IBA biological aspect of ancestor; IEA electronic annotation; IPI physical interaction

Binding to the catalytic subunit of glutamate-cysteine ligase.

Genes annotated directly (1):
- GCLM (glutamate-cysteine ligase modifier subunit): enables, IPI with GCLC PMID:9675072; IPI with GCLC PMID:9841880; IEA; IBA

Identifier: GO:0035226
Parent terms: is a enzyme binding
